Organism: Caenorhabditis elegans
Source: WormEnrichr library GO Biological Process AutoRIF Predicted zscore
Set type: genes predicted for the term from their co-expression with genes already linked to it

Genes (200):
aat-5, abts-3, acy-1, acy-2, aex-3, amt-3, apt-9, arcp-1, arrd-17, arrd-6, atln-2, avr-14, bam-2, bug-1, C06E7.2, C26D10.6, C29H12.6, C34B4.3, cab-1, cah-2, cah-6, cal-4, camt-1, ccb-1, cdka-1,
cest-19, cha-1, che-12, ckk-1, ckr-2, clh-2, clip-1, cmk-1, cpna-5, dgk-1, dgk-5, DH11.5, dlk-1, dmsr-1, dmsr-8, dop-2, dop-3, dop-5, dyc-1, egl-19, egl-2, egl-8, exc-7, exp-2, F10E7.9,
F20D6.8, F21C10.3, F21D12.3, F28E10.1, F32B5.7, F54E4.3, F54G2.1, F57C7.4, flp-9, frm-3, frm-8, frpr-9, gar-2, gar-3, gbb-1, gbb-2, glb-24, glc-3, glr-1, glr-5, gpa-7, gpr-158, H01G02.3, H10E21.5, H11E01.3,
ida-1, ilcr-1, inx-1, jip-1, jnk-1, jph-1, K02F2.5, K05F1.6, K09E4.4, kcc-2, kcnl-1, kcnl-3, kin-1, kin-2, kin-29, klu-1, lev-10, lgc-39, lge-1, lim-9, lron-5, madd-4, mapk-15, marc-5, mec-1,
mec-18, mec-2, mec-7, mec-9, mfsd-6, mpz-1, nca-2, ncx-4, nep-11, nep-21, nep-26, nfki-1, nhr-1, nhr-40, nlp-14, nlp-99, npr-2, nrsn-1, nrx-1, nssp-60, nssp-70, pde-1, pde-4, pdf-1, pdfr-1,
pghm-1, pitp-1, plc-1, ptl-1, qui-1, rab-3, rbf-1, rga-6, rgs-6, rhgf-1, rpy-1, sad-1, saeg-1, sbt-1, scd-2, seb-3, sem-4, shk-1, shl-1, sipa-1, slo-1, slo-2, snt-1, snt-4, sol-1,
sphr-1, spv-1, srsy-2, sue-1, syd-1, T06F4.1, T06G6.3, T12A7.2, T13H5.1, T28D6.4, T28D6.5, tag-180, tax-6, tbc-16, tmc-1, tmem-132, tom-1, tpa-1, tpan-1, trk-1, twk-17, twk-43, tyra-3, unc-1, unc-10,
unc-103, unc-104, unc-13, unc-14, unc-18, unc-2, unc-25, unc-36, unc-41, unc-43, unc-58, unc-7, unc-77, unc-79, unc-80, unc-9, VM106R.1, W05H12.1, Y106G6G.2, Y67A10A.7, Y73F8A.5, Y9C2UA.1, ZC443.4, ZC581.9, ZK265.7

Gene set: sensory processing (GO:0050893)
